Transcription factor: Smad3 (SMAD family member 3)
Species: Mus musculus
Database: TransmiR v3, ChIP-seq

Level 1: binding at a predicted promoter (192):
mmu-mir-124b, mmu-mir-101c, mmu-mir-466f-2, mmu-mir-743b, mmu-mir-669a-5, mmu-mir-466m, mmu-mir-7073, mmu-mir-17, mmu-mir-96, mmu-mir-669a-11, mmu-mir-466b-6, mmu-mir-873a, mmu-mir-5135, mmu-mir-6347, mmu-mir-6546, mmu-mir-466o, mmu-mir-1970c, mmu-mir-25, mmu-mir-7002, mmu-mir-669a-8, mmu-mir-297a-2, mmu-mir-466b-8, mmu-mir-7220, mmu-mir-350, mmu-mir-297c,
mmu-mir-19a, mmu-mir-669g, mmu-mir-181d, mmu-mir-326, mmu-mir-6961, mmu-mir-762, mmu-mir-669a-7, mmu-mir-466c-3, mmu-mir-669a-1, mmu-mir-9-3, mmu-mir-8105, mmu-mir-5113, mmu-mir-466b-1, mmu-mir-363, mmu-mir-5615-1, mmu-mir-106b, mmu-mir-669o, mmu-mir-669c, mmu-mir-467a-8, mmu-mir-6402, mmu-mir-92b, mmu-mir-3960, mmu-mir-669a-2, mmu-mir-12180, mmu-mir-6982,
mmu-mir-467a-6, mmu-mir-669a-9, mmu-mir-20b, mmu-mir-9-2, mmu-mir-7687, mmu-mir-7659, mmu-mir-6769b, mmu-mir-669h, mmu-mir-7027, mmu-mir-1955, mmu-mir-669k, mmu-mir-592, mmu-mir-1945, mmu-mir-92a-2, mmu-mir-709, mmu-mir-138-2, mmu-mir-10a, mmu-mir-466b-4, mmu-mir-466c-1, mmu-mir-18a, mmu-mir-669p-1, mmu-mir-9768, mmu-mir-8114, mmu-mir-6927, mmu-mir-5103,
mmu-mir-8120, mmu-mir-669b, mmu-mir-8119, mmu-mir-466e, mmu-mir-688, mmu-mir-467a-9, mmu-mir-204, mmu-mir-7655, mmu-mir-1195, mmu-mir-5098, mmu-mir-12200, mmu-mir-20a, mmu-mir-7085, mmu-mir-12196, mmu-mir-19b-2, mmu-mir-6956, mmu-mir-743a, mmu-mir-135a-1, mmu-mir-669a-4, mmu-mir-9b-1, mmu-mir-466f-1, mmu-mir-128-2, mmu-mir-669d, mmu-mir-297a-4, mmu-mir-106a,
mmu-mir-1893, mmu-mir-181c, mmu-mir-3063, mmu-mir-8109, mmu-mir-5104b, mmu-mir-7054, mmu-mir-669i, mmu-mir-5129, mmu-mir-467b, mmu-mir-16-1, mmu-mir-92a-1, mmu-mir-9b-3, mmu-mir-669a-3, mmu-mir-3089, mmu-mir-7012, mmu-mir-466b-7, mmu-mir-6394, mmu-mir-466n, mmu-mir-15a, mmu-mir-6899, mmu-mir-9718, mmu-mir-331, mmu-mir-467a-4, mmu-mir-466b-5, mmu-mir-669m-1,
mmu-mir-708, mmu-mir-694, mmu-mir-5124a, mmu-mir-467a-2, mmu-mir-466p, mmu-mir-484, mmu-mir-126a, mmu-mir-3095, mmu-mir-669a-10, mmu-mir-467a-7, mmu-mir-1946b, mmu-mir-467a-5, mmu-mir-467a-1, mmu-mir-183, mmu-mir-3083b, mmu-mir-467a-3, mmu-mir-466b-2, mmu-mir-18b, mmu-mir-3098, mmu-mir-1895, mmu-mir-466h, mmu-mir-466f-3, mmu-mir-615, mmu-mir-6928, mmu-mir-669d-2,
mmu-mir-182, mmu-mir-669j, mmu-mir-760, mmu-mir-466l, mmu-mir-467d, mmu-mir-669a-12, mmu-mir-701, mmu-mir-467c, mmu-mir-5621, mmu-mir-467e, mmu-mir-7025, mmu-mir-7040, mmu-mir-297b, mmu-mir-669m-2, mmu-mir-466a, mmu-mir-466c-2, mmu-mir-7004, mmu-mir-12201, mmu-let-7i, mmu-mir-7235, mmu-mir-669f, mmu-mir-93, mmu-mir-466d, mmu-mir-12197, mmu-mir-669e,
mmu-mir-467a-10, mmu-mir-297a-3, mmu-mir-669a-6, mmu-mir-19b-1, mmu-mir-5620, mmu-mir-6930, mmu-mir-466b-3, mmu-mir-466g, mmu-mir-2861, mmu-mir-3092, mmu-mir-12191, mmu-mir-5624, mmu-mir-130a, mmu-mir-6236, mmu-mir-876, mmu-mir-669l, mmu-mir-669p-2

Level 2: binding at a promoter supported by high-throughput data (212):
mmu-let-7e, mmu-mir-101a, mmu-mir-101b, mmu-mir-10b, mmu-mir-1190, mmu-mir-1192, mmu-mir-1224, mmu-mir-1231, mmu-mir-1249, mmu-mir-125a, mmu-mir-128-1, mmu-mir-132, mmu-mir-135b, mmu-mir-143, mmu-mir-145a, mmu-mir-146a, mmu-mir-148a, mmu-mir-153, mmu-mir-155, mmu-mir-1668, mmu-mir-1843a, mmu-mir-1898, mmu-mir-191, mmu-mir-1927, mmu-mir-1929,
mmu-mir-1930, mmu-mir-1933, mmu-mir-193b, mmu-mir-1942, mmu-mir-1960, mmu-mir-1966, mmu-mir-1967, mmu-mir-1968, mmu-mir-210, mmu-mir-212, mmu-mir-23b, mmu-mir-24-1, mmu-mir-26a-1, mmu-mir-26a-2, mmu-mir-26b, mmu-mir-27b, mmu-mir-28a, mmu-mir-290a, mmu-mir-291a, mmu-mir-291b, mmu-mir-292a, mmu-mir-293, mmu-mir-294, mmu-mir-295, mmu-mir-29a,
mmu-mir-29b-1, mmu-mir-3058, mmu-mir-3060, mmu-mir-3061, mmu-mir-3064, mmu-mir-3075, mmu-mir-3084-1, mmu-mir-3084-2, mmu-mir-3087, mmu-mir-3091, mmu-mir-3097, mmu-mir-30c-1, mmu-mir-30d, mmu-mir-30e, mmu-mir-31, mmu-mir-3101, mmu-mir-3108, mmu-mir-3109, mmu-mir-320, mmu-mir-33, mmu-mir-330, mmu-mir-343, mmu-mir-345, mmu-mir-346, mmu-mir-3473f,
mmu-mir-3473g, mmu-mir-365-1, mmu-mir-378a, mmu-mir-3967, mmu-mir-425, mmu-mir-488, mmu-mir-489, mmu-mir-5100, mmu-mir-5101, mmu-mir-5106, mmu-mir-5114, mmu-mir-5120, mmu-mir-5122, mmu-mir-5123, mmu-mir-5130, mmu-mir-5131, mmu-mir-5134, mmu-mir-546, mmu-mir-5616, mmu-mir-5619, mmu-mir-5709, mmu-mir-574, mmu-mir-6241, mmu-mir-6353, mmu-mir-6368,
mmu-mir-6374, mmu-mir-6391, mmu-mir-6403, mmu-mir-6405, mmu-mir-6407, mmu-mir-6418, mmu-mir-652, mmu-mir-653, mmu-mir-6539, mmu-mir-6540, mmu-mir-6541, mmu-mir-664, mmu-mir-682, mmu-mir-6898, mmu-mir-690, mmu-mir-6903, mmu-mir-6904, mmu-mir-6905, mmu-mir-6910, mmu-mir-6913, mmu-mir-6916, mmu-mir-6917, mmu-mir-692-3, mmu-mir-6920, mmu-mir-6921,
mmu-mir-6922, mmu-mir-6926, mmu-mir-693, mmu-mir-6935, mmu-mir-6937, mmu-mir-6941, mmu-mir-6944, mmu-mir-6945, mmu-mir-6946, mmu-mir-6950, mmu-mir-6951, mmu-mir-6955, mmu-mir-6958, mmu-mir-6960, mmu-mir-6962, mmu-mir-6963, mmu-mir-6964, mmu-mir-6965, mmu-mir-6967-1, mmu-mir-6967-2, mmu-mir-6970, mmu-mir-6971, mmu-mir-6977, mmu-mir-6979, mmu-mir-6984,
mmu-mir-6986, mmu-mir-6990, mmu-mir-6992, mmu-mir-6994, mmu-mir-6995, mmu-mir-6997, mmu-mir-6998, mmu-mir-6999, mmu-mir-700, mmu-mir-7000, mmu-mir-7003, mmu-mir-7005, mmu-mir-7009, mmu-mir-7015, mmu-mir-7016, mmu-mir-7018, mmu-mir-7019, mmu-mir-7021, mmu-mir-7024, mmu-mir-7026, mmu-mir-7033, mmu-mir-7036b, mmu-mir-7041, mmu-mir-7042, mmu-mir-7045,
mmu-mir-7057, mmu-mir-7063, mmu-mir-7074, mmu-mir-7075, mmu-mir-7077, mmu-mir-7078, mmu-mir-7086, mmu-mir-7087, mmu-mir-7090, mmu-mir-7115, mmu-mir-7116, mmu-mir-7117, mmu-mir-721, mmu-mir-7212, mmu-mir-7227, mmu-mir-7231, mmu-mir-7243, mmu-mir-744, mmu-mir-7578, mmu-mir-763, mmu-mir-7651, mmu-mir-7657, mmu-mir-7658, mmu-mir-7667, mmu-mir-7669,
mmu-mir-7674, mmu-mir-7675, mmu-mir-8095, mmu-mir-8097, mmu-mir-8098, mmu-mir-8101, mmu-mir-8104, mmu-mir-8107, mmu-mir-8108, mmu-mir-8112, mmu-mir-877, mmu-mir-99b
